Organism: Bos taurus
Source: Gene Ontology annotations
Aspect: molecular function
Evidence codes: IBA biological aspect of ancestor; IEA electronic annotation; ISS sequence or structural similarity

Genes annotated directly (5):
- APCS: enables, IBA; IEA
- CD93 (CD93 molecule): enables, IEA
- C1QBP: enables, ISS; IEA
- PTX3 (pentraxin 3): enables, IEA; IBA
- MPTX1 (mucosal pentraxin 1): enables, IBA

GO term: complement component C1q complex binding
Binding to a C1q complex, a component of the classical complement cascade.
Identifier: GO:0001849
Parent terms: is a opsonin binding; is a complement binding; is a protein-containing complex binding
